response to dithiothreitol
Macaca mulatta, Gene Ontology annotations

Any process that results in a change in state or activity of a cell or an organism (in terms of movement, secretion, enzyme production, gene expression, etc.) as a result of a dithiothreitol stimulus.

Identifier: GO:0072720
Synonyms: response to 1,4-dithiothreitol; response to DTT
Parent terms: is a response to oxygen-containing compound
Child terms with annotated genes: cellular response to dithiothreitol (1)
Aspect: biological process
Evidence codes: IEA electronic annotation

Genes annotated directly (1):
- KAT7 (lysine acetyltransferase 7): involved in, IEA

Further genes annotated to more specific terms (1):
CERS1
